Organism: Homo sapiens
Source: miEAA, Published Diseases mature

microRNAs (84):
- hsa-miR-548d-5p
- hsa-miR-15b-5p
- hsa-miR-548ad-5p
- hsa-miR-548g-5p
- hsa-miR-199b-3p
- hsa-miR-1301-3p
- hsa-miR-454-3p
- hsa-miR-32-5p
- hsa-miR-215-5p
- hsa-miR-126-5p
- hsa-miR-146b-5p
- hsa-miR-548ar-5p
- hsa-miR-331-5p
- hsa-miR-144-5p
- hsa-miR-548f-5p
- hsa-miR-152-3p
- hsa-miR-6803-3p
- hsa-miR-362-3p
- hsa-miR-190a-5p
- hsa-miR-15b-3p
- hsa-miR-548h-5p
- hsa-miR-98-5p
- hsa-let-7i-5p
- hsa-miR-301a-3p
- hsa-let-7f-5p
- hsa-miR-199a-3p
- hsa-miR-532-5p
- hsa-miR-548am-5p
- hsa-miR-4446-3p
- hsa-miR-548ay-5p
- hsa-miR-29c-3p
- hsa-miR-548k
- hsa-miR-3200-3p
- hsa-miR-628-3p
- hsa-miR-126-3p
- hsa-miR-548o-5p
- hsa-miR-548x-5p
- hsa-miR-144-3p
- hsa-miR-624-5p
- hsa-miR-338-3p
- hsa-miR-548aj-5p
- hsa-miR-143-3p
- hsa-miR-374a-5p
- hsa-miR-148b-3p
- hsa-let-7c-5p
- hsa-miR-548c-5p
- hsa-miR-378g
- hsa-miR-106b-3p
- hsa-miR-33b-5p
- hsa-miR-21-5p
- hsa-miR-874-3p
- hsa-miR-31-5p
- hsa-let-7a-5p
- hsa-miR-660-5p
- hsa-miR-1273c
- hsa-miR-548az-5p
- hsa-miR-548e-3p
- hsa-miR-598-3p
- hsa-miR-3143
- hsa-let-7e-5p
- hsa-miR-29a-3p
- hsa-miR-374a-3p
- hsa-miR-548ae-5p
- hsa-miR-15a-5p
- hsa-miR-6735-3p
- hsa-miR-504-5p
- hsa-miR-548av-5p
- hsa-let-7g-5p
- hsa-miR-148a-3p
- hsa-miR-378d
- hsa-miR-1234-3p
- hsa-miR-1294
- hsa-miR-17-3p
- hsa-miR-941
- hsa-miR-340-5p
- hsa-miR-29b-3p
- hsa-miR-103a-3p
- hsa-miR-548f-3p
- hsa-miR-101-3p
- hsa-miR-107
- hsa-miR-223-3p
- hsa-miR-548au-5p
- hsa-miR-378f
- hsa-miR-26b-5p

microRNA set: Alzheimer's Disease downregulated
